Gene list: PIP2(18:3(9Z,12Z,15Z)/18:1(9Z))
Species: Homo sapiens
Database: Harmonizome dataset HMDB Metabolites of Enzymes
Link: http://www.hmdb.ca/metabolites/HMDB10113
Set type: metabolite
Association: protein-metabolite associations by manual literature curation
Measurement: association by literature curation

Genes (80):
ATP8A1, ATP8B3, PITPNC1, PIP4P1, PIGM, PLSCR3, PIGS, PIGB, PLA1A, PLCXD1, PIGH, ATP10B, PITPNM2, PIGF, PITPNB, ATP8B2, ATP8B1, ASAP1, PIGG, PLCE1, PLSCR4, PLCB4, PITPNA, ATP8B4, PITPNM1,
PIK3C3, PLCG2, PLCB3, CAVIN2, PIP4P2, PLCZ1, PIGA, PREX1, PLCH1, PLCH2, PIGU, PIK3CA, PLCD1, PTDSS2, PTDSS1, PLCD3, PITPNM3, ATP8A2, PISD, PIGV, PIK3CD, PLEKHA8, PIGC, PLTP, PLSCR5,
INPP5D, PIGL, PIGW, PIK3CB, ATP10D, INPPL1, PTEN, PIK3CG, ATP9A, PLCG1, PLCXD2, PIGO, TPTE2, ATP10A, PIGY, PIGT, ACAP1, PIGN, PIGX, ATP11C, ATP11A, PLSCR2, PIGQ, PLCD4, PLCB1,
ATP11B, PIGZ, PLCXD3, PLCB2, PLSCR1
